regulation of lipid metabolic process
Rattus norvegicus, Gene Ontology annotations

Any process that modulates the frequency, rate or extent of the chemical reactions and pathways involving lipids.

Identifier: GO:0019216
Synonyms: regulation of lipid metabolism
Parent terms: is a regulation of primary metabolic process
Regulates: regulates lipid metabolic process
Child terms with annotated genes: regulation of fatty acid metabolic process (133); regulation of steroid metabolic process (139); regulation of isoprenoid metabolic process (6); negative regulation of lipid metabolic process (140); positive regulation of lipid metabolic process (174); regulation of lipid biosynthetic process (259); regulation of lipid catabolic process (82); regulation of lipoprotein lipid oxidation (2); regulation of triglyceride metabolic process (60); regulation of phospholipid metabolic process (48)
Aspect: biological process
Further genes annotated only to more specific terms: 378
Evidence codes: IBA biological aspect of ancestor; IDA direct assay; IEA electronic annotation; IMP mutant phenotype; ISO sequence orthology; ISS sequence or structural similarity; TAS traceable author statement

Genes annotated directly (24):
- Lactb (lactamase, beta): involved in, IBA; IEA; ISO
- Mtor (mechanistic target of rapamycin kinase): involved in, IEA
- Prkaa2 (protein kinase AMP-activated catalytic subunit alpha 2): involved in, IDA PMID:12065578; ISO
- Plcg2 (phospholipase C, gamma 2): acts upstream of, ISO
- Angptl4 (angiopoietin-like 4): involved in, TAS PMID:15863837
- Nr1d1 (nuclear receptor subfamily 1, group D, member 1): involved in, ISS; ISO
- Psap (prosaposin): acts upstream of or within, ISO | involved in, IBA
- Angptl8 (angiopoietin-like 8): acts upstream of or within, ISO | involved in, IEA; IBA; ISO
- Thrb (thyroid hormone receptor beta): involved in, IDA PMID:15941710
- Lsr (lipolysis stimulated lipoprotein receptor): involved in, IDA PMID:10224102
- Adipor1 (adiponectin receptor 1): involved in, IEA; ISO
- Pparg (peroxisome proliferator-activated receptor gamma): involved in, IMP PMID:18621767
- Id2 (inhibitor of DNA binding 2): acts upstream of or within, ISO | involved in, ISS; ISO
- Cnr1 (cannabinoid receptor 1): involved in, IMP PMID:19325539
- Trem2 (triggering receptor expressed on myeloid cells 2): acts upstream of, ISO
- Nr1d2 (nuclear receptor subfamily 1, group D, member 2): involved in, ISS; IEA; ISO
- Ncoa2 (nuclear receptor coactivator 2): involved in, ISS; ISO
- Tm6sf2 (transmembrane 6 superfamily member 2): involved in, ISS; IBA; IEA; ISO
- Macroh2a1 (macroH2A.1 histone): acts upstream of or within, ISO | involved in, IEA; ISO
- Sirt6 (sirtuin 6): involved in, IEA; ISO
- Psapl1 (prosaposin-like 1): involved in, IBA; IEA
- Fgfr4 (fibroblast growth factor receptor 4): involved in, ISS; ISO
- Helz2 (helicase with zinc finger 2): involved in, IEA; ISO
- Gcg (glucagon): involved in, TAS PMID:6548696

Genes annotated directly: involved in, ISO (9):
- Abca7 (ATP binding cassette subfamily A member 7)
- C1qtnf2 (C1q and TNF related 2)
- Cers2 (ceramide synthase 2)
- Gps2 (G protein pathway suppressor 2)
- Hnf4a (hepatocyte nuclear factor 4, alpha)
- Rnf213 (ring finger protein 213)
- Rubcnl (rubicon like autophagy enhancer)
- Zfp69 (zinc finger protein 69)
- Zfp92 (ZFP92 zinc finger protein)

Genes annotated directly: acts upstream of or within, ISO (14):
Acer1 Adgrf5 Ankrd26 Bbs4 Bcl11b Dnajc15 Drd3 Foxa2 Golm1 Gpr39 Nfe2l1 Opa3 Prkce Zmpste24
